Set: prostate gland development
Species: Homo sapiens
Database: Harmonizome dataset GO Biological Process Annotations 2015
Description: The process whose specific outcome is the progression of the prostate gland over time, from its formation to the mature structure. The prostate gland is a partly muscular, partly glandular body that is situated near the base of the mammalian male urethra and secretes an alkaline viscid fluid which is a major constituent of the ejaculatory fluid. (Gene Ontology, GO_0030850)
Link: http://amigo.geneontology.org/amigo/term/GO:0030850
Set type: biological process

Genes (8):
- AR (androgen receptor)
- RARA (retinoic acid receptor alpha)
- ALOX15B (arachidonate 15-lipoxygenase type B)
- ANXA1 (annexin A1)
- AHR (aryl hydrocarbon receptor)
- SHH (sonic hedgehog signaling molecule)
- FKBP4 (FKBP prolyl isomerase 4)
- SOX9 (SRY-box transcription factor 9)
